Organism: Caenorhabditis elegans
Source: WormEnrichr library GO Biological Process AutoRIF Predicted zscore
Set type: genes predicted for the term from their co-expression with genes already linked to it

Genes (200):
sup-37, F54C8.6, mfsd-6, nep-21, trk-1, dip-2, par-1, K09F5.6, unc-9, magi-1, che-12, rig-3, marc-5, ptp-1, H11E01.3, unc-16, unc-44, pitp-1, lad-2, rimb-1, trp-2, tag-278, daf-19, mpz-1, tln-1,
inx-1, zfh-2, Y43F8C.3, hif-1, F32B5.7, mig-38, unc-70, cest-19, hlb-1, lin-59, lin-17, gfrl-1, acy-1, camt-1, bam-2, unc-41, atgp-1, toca-1, attf-4, nlg-1, qui-1, H10E21.5, jip-1, madd-2, ptl-1,
mapk-15, ddr-2, frm-3, dop-5, C29H12.6, aat-3, syg-2, lin-2, F10E7.9, twk-2, unc-51, egl-19, unc-18, mig-39, lrch-1, lin-14, rga-9, egl-30, rig-1, plx-2, F54G2.1, F33G12.6, ldb-1, mca-3, jph-1,
unc-103, tax-6, lgc-39, cla-1, cdh-1, wdfy-3, unc-73, dyn-1, unc-79, gpb-1, klp-4, ten-1, cpna-5, apa-2, ddr-1, dgk-1, Y64G10A.7, glc-3, grk-2, rpm-1, miz-1, max-1, unc-33, rrc-1, F28E10.1,
seb-3, zag-1, jac-1, daf-3, sipa-1, syd-1, arcp-1, tol-1, Y39G10AR.11, gbb-1, ncam-1, toe-4, B0198.3, unc-36, dep-1, lev-10, dyc-1, zfp-1, ctbp-1, jnk-1, T28D6.4, tpa-1, F25F8.1, sad-1, DH11.5,
unc-7, cfi-1, unc-14, unc-53, ilcr-1, ptp-3, clip-1, daf-5, rhgf-1, cdh-9, twk-39, cst-2, shn-1, hda-4, Y73F8A.5, ccb-1, slo-1, sma-9, fln-2, syg-1, dys-1, ckr-2, unc-80, exc-7, C11E4.6,
nlr-1, F54E4.3, W03G11.4, gogo-1, F10G8.8, abts-3, cdka-1, ZK287.1, rgs-6, nca-2, egl-2, dgk-3, dmsr-8, tub-2, che-3, unc-2, jmjd-3.1, rbc-1, nrx-1, unc-13, aex-3, plc-1, zoo-1, unc-31, dnbp-1,
unc-10, egl-8, unc-1, gpa-7, fmil-1, myrf-2, egl-10, rbf-1, rpy-1, ZK265.7, tmc-1, unc-104, spc-1, bug-1, nep-11, olrn-1, klc-2, plx-1, tba-5, fmi-1, K05F1.6, cls-3, lrk-1, Y54G2A.26, C03H5.6

Gene list: plasma membrane organization (GO:0007009)
